# lysyl-tRNA aminoacylation

Organism: Candidozyma auris
Source: Gene Ontology annotations
Aspect: biological process
Evidence codes: IEA electronic annotation

The process of coupling lysine to lysyl-tRNA, catalyzed by lysyl-tRNA synthetase. The lysyl-tRNA synthetase is a class-II synthetase. The activated amino acid is transferred to the 3'-OH group of a lysine-accetping tRNA.

Genes annotated directly (3):
- CJI97_004721: acts upstream of or within, IEA
- CJI97_002539: acts upstream of or within, IEA
- B9J08_004730: acts upstream of or within, IEA

Identifier: GO:0006430
Parent terms: is a tRNA aminoacylation for protein translation
